Organism: Homo sapiens
Source: miEAA, NPInter mature

microRNAs (1):
hsa-miR-378a-5p

microRNA set: NCR1
